Set: PMC6972857-41598 2020 57834 MOESM2 ESM.xlsx-SE MRF-TF MYRF
Species: Homo sapiens
Database: Enrichr library Rummagene transcription factors
Study: PMC6972857
Set type: gene sets mined from supplementary tables of open-access papers
Resource: https://rummagene.com/

Genes (16):
GATA3 ETV6 FOXA1 GATA6 FOSL2 ETS2 EPAS1 JUN SNAI2 HOXC8 GFI1 ERG MYBL2 NR2F2 KLF4 FOXF1
